Organism: Mus musculus
Source: Gene Ontology annotations
Aspect: biological process
Evidence codes: IBA biological aspect of ancestor

Genes annotated directly (1):
- Itpa: involved in, IBA

Further genes annotated to more specific terms (4):
- Nudt15 (nudix hydrolase 15)
- Nudt16 (nudix hydrolase 16)
- Ada (adenosine deaminase)
- Samhd1 (SAM domain and HD domain, 1)

GO term: purine nucleoside triphosphate catabolic process
The chemical reactions and pathways resulting in the breakdown of purine nucleoside triphosphate, a compound consisting of a purine base linked to a ribose or deoxyribose sugar esterified with triphosphate on the sugar.
Identifier: GO:0009146
Synonyms: purine nucleoside triphosphate breakdown; purine nucleoside triphosphate catabolism; purine nucleoside triphosphate degradation
Parent terms: is a purine nucleoside triphosphate metabolic process; is a nucleoside phosphate catabolic process
Child terms with annotated genes: purine ribonucleoside triphosphate catabolic process (1); purine deoxyribonucleoside triphosphate catabolic process (4)
